Organism: Mus musculus
Source: miEAA, GO Annotations indirect mature

microRNAs (1):
- mmu-miR-124-3p

microRNA set: dUMP catabolic process (GO:0046079)
